mesonephros development (GO:0001823)
Mus musculus, miEAA, GO Annotations indirect mature

microRNAs (19):
- mmu-miR-124-3p
- mmu-miR-129-5p
- mmu-miR-149-5p
- mmu-miR-155-5p
- mmu-miR-17-5p
- mmu-miR-1894-5p
- mmu-miR-1962
- mmu-miR-20a-5p
- mmu-miR-30e-5p
- mmu-miR-335-3p
- mmu-miR-344g-3p
- mmu-miR-3470a
- mmu-miR-466f-3p
- mmu-miR-466q
- mmu-miR-467f
- mmu-miR-485-5p
- mmu-miR-669c-3p
- mmu-miR-760-3p
- mmu-miR-879-5p
